# regulation of heart rate by chemical signal

Organism: Mus musculus
Source: Gene Ontology annotations
Aspect: biological process
Evidence codes: IEA electronic annotation; IMP mutant phenotype; ISO sequence orthology

The regulation of the rate of heart contraction mediated by chemical signaling, hormonal, autocrine or paracrine.

Genes annotated directly (4):
- Cartpt (CART prepropeptide): involved in, ISO; IEA
- Ffar3 (free fatty acid receptor 3): acts upstream of or within, IMP (occurs in sympathetic neuron; has input propionate) PMID:21518883; IMP (occurs in sympathetic neuron; has input octanoate) PMID:21518883
- Nos1ap (nitric oxide synthase 1 (neuronal) adaptor protein): involved in, IEA; ISO
- Srebf1 (sterol regulatory element binding transcription factor 1): acts upstream of or within, IMP PMID:18060044

Further genes annotated to more specific terms (2):
Tpm1, Chrm3

Identifier: GO:0003062
Synonyms: chemical cardiac chronotropy; chemical signal regulation of heart rate
Parent terms: is a regulation of heart rate
Child terms with annotated genes: negative regulation of heart rate by acetylcholine (1); positive regulation of heart rate by epinephrine (1)
